Regulator (lncRNA or gene): RP11-323N12.5
Species: Homo sapiens
Database: LncTarD

Positively regulated targets (1):
- YAP1 (Yes1 associated transcriptional regulator): Gastric cancer, transcriptional regulation, tumor growth(+);immune response(-);cell proliferation(+);cell invasion(+); PMID 32623586
